# cyclin binding

Organism: Mus musculus
Source: Gene Ontology annotations
Aspect: molecular function
Evidence codes: IBA biological aspect of ancestor; IDA direct assay; IEA electronic annotation; IPI physical interaction; ISO sequence orthology; ISS sequence or structural similarity

Binding to cyclins, proteins whose levels in a cell varies markedly during the cell cycle, rising steadily until mitosis, then falling abruptly to zero. As cyclins reach a threshold level, they are thought to drive cells into G2 phase and thus to mitosis.

Genes annotated directly (17):
- Cdk1 (cyclin dependent kinase 1): enables, IEA; ISO; ISO PMID:7739547
- Cdk13 (cyclin dependent kinase 13): enables, IPI with Ccnl1 PMID:17261272; IPI with Ccnl2 PMID:17261272; ISO; IEA
- Cdk14 (cyclin dependent kinase 14): enables, IBA; IEA; ISO
- Cdk15 (cyclin dependent kinase 15): enables, IBA
- Cdk2 (cyclin dependent kinase 2): enables, IPI with Ccna2 (has input Ccna2) PMID:11981756; IPI with Ccne1 (has input Ccne1) PMID:11981756; IDA (occurs in cardiac ventricle) PMID:24380855; ISO; 1 more
- Cdk4 (cyclin dependent kinase 4): enables, IPI with Ccnd3 (has input Ccnd3) PMID:23109711; ISO; IEA
- Cdkn1a (cyclin dependent kinase inhibitor 1A): enables, IDA PMID:12124778; IDA (occurs in cardiac ventricle) PMID:24380855
- Cdkn1b (cyclin dependent kinase inhibitor 1B): enables, IDA (occurs in cardiac ventricle) PMID:24380855; IEA; ISO
- Ciz1 (CDKN1A interacting zinc finger protein 1): enables, IPI with Ccna2 (has input Ccna2) PMID:20215406; IPI with Ccne1 (has input Ccne1) PMID:20215406
- Cul3 (cullin 3): enables, IPI with Ccne1 (has input Ccne1) PMID:10500095
- Fbxw7 (F-box and WD-40 domain protein 7): enables, ISS; ISO
- Inca1 (inhibitor of CDK, cyclin A1 interacting protein 1): enables, IDA PMID:21540187; ISO; IBA; IEA
- Klhdc9 (kelch domain containing 9): enables, IBA; IEA; ISO
- Mdfic (MyoD family inhibitor domain containing): enables, ISS; IEA; ISO
- Ndc80 (NDC80 kinetochore complex component): enables, IPI with Ccnb2 PMID:23541922
- Ptch1 (patched 1): enables, IPI with UniProtKB:P13350 PMID:11331587; IEA; ISO
- Ube3d (ubiquitin protein ligase E3D): enables, IBA; IEA; ISO

Genes annotated directly: enables, IEA; ISO (8):
Cdk5rap3 Fbxo31 Rack1 Usp2 Rbm4 Insm1 Hdac3 Gps2

Genes annotated directly: enables, ISO; IEA (4):
- Cdk12 (cyclin dependent kinase 12)
- Cdk6 (cyclin dependent kinase 6)
- Crabp2 (cellular retinoic acid binding protein II)
- Tnfaip1 (tumor necrosis factor, alpha-induced protein 1 (endothelial))

Genes annotated directly: enables, ISO (6):
Dyrk1a, Gak, Herc6, Poln, Proca1, Xrcc6

Identifier: GO:0030332
Parent terms: is a protein binding
